Organism: Rattus norvegicus
Source: Alliance of Genome Resources disease annotations
Evidence codes: IEA electronic annotation

Associated genes (2):
- Slc26a8 (solute carrier family 26 member 8): implicated via orthology, IEA based on SLC26A8 (Hsa)
- Srsf6 (serine and arginine rich splicing factor 6): implicated via orthology, IEA based on SRSF6 (Hsa)

Disease: spermatogenic failure 3
A spermatogenic failure that is characterized by autosomal dominant inheritance of nonobstructive asthenozoospermia that has material basis in heterozygous mutation in the SLC26A8 gene on chromosome 6p21.
Identifier: DOID:0070168
Synonyms: non-obstructive azoospermia; nonobstructive azoospermia; SPGF3
Parent terms: is a autosomal dominant disease; is a spermatogenic failure; is a azoospermia
